Turnip yellow mosaic virus: curated Gene Ontology annotations
Source: UniProt-GOA
Evidence codes: EXP inferred from experiment

cysteine-type deubiquitinase activity (molecular function, GO:0004843)
- P10358 (Non-structural replication polyprotein): enables, EXP PMID:17686855; enables, EXP PMID:23345508; enables, EXP PMID:22117220
